# Ibf2 (Insulator binding factor 2)

Organism: Drosophila melanogaster
Source: TransmiR v3, ChIP-seq

Level 1: binding at a predicted promoter (50):
- dme-mir-281-2
- dme-mir-1013
- dme-mir-92b
- dme-mir-4959
- dme-mir-4951
- dme-mir-9384
- dme-mir-33
- dme-mir-304
- dme-mir-4981
- dme-mir-184
- dme-mir-1016
- dme-mir-2496
- dme-mir-4967
- dme-mir-4914
- dme-mir-4972
- dme-mir-4956
- dme-mir-281-1
- dme-mir-283
- dme-mir-9379
- dme-mir-4960
- dme-mir-4940
- dme-mir-4915
- dme-mir-308
- dme-mir-9374
- dme-mir-4962
- dme-mir-10404
- dme-mir-967
- dme-mir-1000
- dme-mir-315
- dme-mir-12
- dme-mir-2494
- dme-mir-4953
- dme-mir-4983
- dme-mir-4948
- dme-mir-303
- dme-mir-1001
- dme-mir-9377
- dme-mir-982
- dme-mir-4968
- dme-mir-11182
- dme-mir-4977
- dme-mir-7
- dme-mir-986
- dme-mir-965
- dme-mir-4949
- dme-mir-970
- dme-mir-375
- dme-mir-9388
- dme-mir-92a
- dme-mir-9385
